Gene list: abnormality of the hand
Species: Homo sapiens
Database: Harmonizome dataset HPO Gene-Disease Associations
Description: An abnormality affecting one or both hands. (Human Phenotype Ontology, HP_0001155)
Link: http://compbio.charite.de/hpoweb/showterm?id=HP:0001155
Set type: phenotype
Association: gene-phenotype associations by mapping disease genes to disease phenotypes
Measurement: association by data aggregation

Genes (707):
A2ML1, AAAS, ABCA12, ABCC8, ABCC9, ABCD3, ACAN, ACOX1, ACSL4, ACTB, ACTG1, ACTG2, ACVR1, ADAMTS10, ADAMTS2, ADAMTSL2, ADNP, AGPAT2, AHI1, AIP, AKT1, AKT3, ALDH18A1, ALG3, ALMS1,
ALOX12B, ALS2, ALX3, AMACR, AMER1, AMMECR1, ANKRD11, ANTXR2, AP4M1, ARHGAP31, ARID1A, ARID1B, ARL13B, ARL6, ARSB, ARSL, ARVCF, ARX, ASNS, ASXL1, ATL3, ATP2A2, ATP6V0A2, ATP7A, ATR,
ATRIP, ATRX, B3GALT6, B3GAT3, B3GLCT, B4GALT7, B9D1, B9D2, BANF1, BAZ1B, BBIP1, BBS1, BBS10, BBS12, BBS2, BBS4, BBS5, BBS7, BBS9, BCOR, BCR, BHLHA9, BLM, BMP1, BMP15,
BMP2, BMP4, BMPR1B, BPNT2, BRAF, BRCA2, BRIP1, BSCL2, BTRC, BUB1, BUB1B, BUB3, C12orf57, CANT1, CAV1, CBS, CC2D2A, CCBE1, CCDC22, CCDC8, CCN6, CCND2, CCNQ, CCT5, CD96,
CDC6, CDH3, CDKL5, CDT1, CEP152, CEP290, CEP41, CEP57, CHD7, CHL1, CHN1, CHRNA1, CHRNA7, CHRND, CHRNG, CHST14, CHST3, CHSY1, CILK1, CITED2, CLCF1, CLCN7, CLIP2, CNTN1, CNTN4,
COG6, COL10A1, COL11A1, COL11A2, COL12A1, COL17A1, COL2A1, COL3A1, COL6A1, COL6A2, COL6A3, COL7A1, COL9A2, COL9A3, COMP, COMT, CPAP, CPLANE1, CPT2, CRBN, CREBBP, CRKL, CRLF1, CRPPA, CSPP1,
CTDP1, CTNND2, CTSC, CTSK, CUL7, CYP26B1, DCHS1, DCTN1, DDR2, DDX11, DDX59, DHCR24, DHCR7, DHODH, DIS3L2, DLL3, DLX5, DOCK6, DOK7, DOLK, DPAGT1, DPM1, DPYS, DSE, DSP,
DST, DYM, DYNC1H1, DYNC2H1, DYNC2I1, DYNC2I2, EBP, ECE1, ECEL1, EDA, EDA2R, EDN3, EDNRB, EFEMP2, EFNB1, EFTUD2, EGR2, EHMT1, EIF2AK3, EIF4A3, ELN, EMG1, EOGT, EP300, EPHX1,
ERCC1, ERCC2, ERCC4, ERCC5, ERCC6, ERCC8, ESCO2, EVC, EVC2, EXOSC3, EXT1, EXT2, EZH2, FAM111A, FANCA, FANCB, FANCC, FANCD2, FANCE, FANCF, FANCG, FANCI, FANCL, FANCM, FAT4,
FBLN1, FBLN5, FBN1, FBN2, FBXO38, FBXW4, FERMT1, FGD1, FGF10, FGF16, FGF9, FGFR1, FGFR2, FGFR3, FIG4, FLII, FLNA, FLNB, FLVCR1, FMR1, FNBP4, FOS, FRAS1, FREM2, FSHR,
FTSJ1, G6PC3, GABRD, GALNS, GAN, GARS1, GATA1, GATA2, GATA4, GATA5, GATA6, GCK, GDAP1, GDF1, GDF5, GDNF, GGCX, GJA1, GJA5, GJB2, GJB3, GJB4, GJB6, GLA, GLB1,
GLI2, GLI3, GNAS, GNAS-AS1, GNPTAB, GNPTG, GP1BB, GPC3, GPC4, GPX4, GRIP1, GTF2I, GTF2IRD1, GUSB, H19, HDAC4, HDAC6, HDAC8, HES7, HESX1, HHAT, HIC1, HIRA, HK1, HMGA2,
HNRNPDL, HOXA11, HOXA13, HOXD13, HPGD, HRAS, HSD17B10, HSD17B4, HSF4, HSPB1, HSPG2, HUWE1, HYLS1, IDS, IDUA, IFT122, IFT140, IFT172, IFT27, IFT43, IFT80, IGF1, IGF1R, IGHMBP2, IHH,
IKBKG, IL11RA, INF2, INPP5E, INPPL1, INS, INSR, IRF6, IRX5, ITGB4, JAG1, KANSL1, KAT6B, KCNA1, KCNAB2, KCNE5, KCNJ11, KCNJ2, KCNJ8, KDM5C, KDM6A, KIF1A, KIF22, KIF7, KIFBP,
KIT, KMT2A, KMT2D, KPTN, KRAS, KRT1, KRT10, KRT14, KRT16, KRT17, KRT5, KRT9, L1CAM, LAMA3, LAMB3, LAMC2, LARGE1, LBR, LEMD3, LETM1, LFNG, LIFR, LIG4, LIMK1, LMBR1,
LMNA, LMX1B, LRBA, LRP4, LRP5, LZTFL1, MAFB, MAGEL2, MAP2K1, MAP2K2, MAPK1, MASP1, MATN3, MBD5, MBTPS2, MED12, MEGF10, MEGF8, MESP2, MGAT2, MGP, MIPOL1, MIR17HG, MKKS, MKS1,
MMP1, MMP2, MOGS, MPST, MPV17, MPZ, MSX2, MTM1, MYBPC1, MYCN, MYH3, MYH7, MYH8, NAA10, NBAS, NDN, NDRG1, NECTIN1, NEFL, NEK1, NELFA, NFIX, NGF, NGLY1, NHS,
NIN, NIPBL, NKX2-5, NKX3-2, NLRP1, NLRP3, NOD2, NOG, NOTCH1, NOTCH2, NPHP1, NPR2, NR2F1, NR5A1, NRAS, NRTN, NSD1, NSD2, NSUN2, NTRK1, OBSL1, OCRL, OFD1, ORC1, ORC4,
ORC6, P3H1, PAFAH1B1, PALB2, PAX1, PAX3, PCNT, PCYT1A, PDE4D, PDE6D, PDGFRA, PEPD, PEX1, PEX10, PEX11B, PEX12, PEX13, PEX14, PEX16, PEX19, PEX2, PEX26, PEX3, PEX5, PEX6,
PEX7, PHF6, PHF8, PHGDH, PHYH, PIEZO2, PIGL, PIGV, PIK3CA, PIK3R1, PIK3R2, PITX1, PLEC, PLEKHG5, PLOD1, PLOD3, PMP22, PNPLA6, POC1A, POR, PORCN, PQBP1, PRDM16, PRG4, PRKAR1A,
PRX, PSAT1, PSMB8, PSMC3IP, PTCH1, PTCH2, PTDSS1, PTEN, PTF1A, PTH1R, PTHLH, PTPN11, PUF60, RAB18, RAB23, RAB33B, RAB3GAP1, RAB3GAP2, RAD21, RAD51C, RAF1, RAI1, RAPSN, RARS2, RB1,
RBBP8, RBM10, RBM28, RBM8A, RBPJ, RECQL4, RET, RETREG1, RFC2, RHBDF2, RIN2, RIPK4, RIT1, RMRP, RNF216, RNU4ATAC, ROR2, RPGRIP1, RPGRIP1L, RPL11, RPL15, RPL26, RPL35A, RPL5, RPS10,
RPS17, RPS19, RPS24, RPS26, RPS29, RPS6KA3, RPS7, RUNX2, SACS, SALL1, SALL4, SAMHD1, SATB2, SBF2, SC5D, SCARF2, SCN9A, SDCCAG8, SDHB, SDHC, SEM1, SEMA3E, SEMA5A, SERPINB7, SETBP1,
SF3B4, SFTPA2, SH2B1, SH3PXD2B, SHANK3, SHH, SHOX, SIL1, SIM1, SIX6, SKI, SLC12A6, SLC16A2, SLC26A2, SLC2A10, SLC35A3, SLC35D1, SLC39A13, SLC52A2, SLC52A3, SLC9A6, SLCO2A1, SLCO5A1, SLURP1, SLX4,
SMAD3, SMAD4, SMARCA2, SMARCA4, SMARCB1, SMARCE1, SMC1A, SMC3, SMOC1, SMS, SNIP1, SNRPN, SNX3, SOS1, SOST, SOX11, SOX18, SOX9, SPECC1L, SPG11, SRCAP, STAMBP, STIM1, STK11, STUB1,
STX16, SUFU, SULF1, SUMF1, TBC1D24, TBCE, TBL2, TBX1, TBX15, TBX2, TBX22, TBX3, TBX4, TBX5, TCF12, TCF4, TCTN1, TCTN2, TCTN3, TFAP2A, TFAP2B, TGFB2, TGFBR1, TGFBR2, TMCO1,
TMEM138, TMEM216, TMEM231, TMEM237, TMEM67, TMEM70, TNNI2, TNNT3, TP63, TPM2, TREM2, TREX1, TRIM32, TRIP11, TRPS1, TRPV4, TSC1, TSC2, TSEN54, TTC21B, TTC8, TUBB3, TWIST1, TYROBP, UBA1,
UBE3B, UBR1, UFD1, UPF3B, UROS, USP9X, VPS13B, VRK1, WASHC5, WDPCP, WDR19, WDR35, WDR81, WFS1, WNK1, WNT10A, WNT10B, WNT5A, WNT7A, WRN, XYLT1, YWHAE, ZBTB16, ZBTB20, ZC4H2,
ZDHHC15, ZDHHC9, ZFPM2, ZIC3, ZMPSTE24, ZNF423, ZNF469
